autosomal dominant auditory neuropathy 3
Rattus norvegicus, Alliance of Genome Resources disease annotations

An autosomal dominant nonsyndromic deafness characterized by progressive hearing loss with inability to discriminate speech but preserved sensitivity to sound, preservation of outer hair cell function and abnormal or absent auditory brainstem responses and that has material basis in heterozygous mutation in the TMEM43 gene on chromosome 3p25.1.

Identifier: DOID:0112373
Synonyms: AUNA3
Parent terms: is a autosomal dominant nonsyndromic deafness; is a Auditory Neuropathy
Evidence codes: IEA electronic annotation

Associated genes (1):
- Tmem43 (transmembrane protein 43): implicated via orthology, IEA based on TMEM43 (Hsa)
